Organism: Xenopus tropicalis
Source: Gene Ontology annotations
Aspect: molecular function
Evidence codes: IBA biological aspect of ancestor; IEA electronic annotation

Genes annotated directly (1):
- gda: enables, IEA; IBA

GO term: guanine deaminase activity
Catalysis of the reaction: guanine + H2O + H+ = xanthine + NH4+.
Identifier: GO:0008892
Parent terms: is a hydrolase activity, acting on carbon-nitrogen (but not peptide) bonds, in cyclic amidines; is a deaminase activity
